# riboflavin kinase activity

Organism: Xenopus tropicalis
Source: Gene Ontology annotations
Aspect: molecular function
Evidence codes: IBA biological aspect of ancestor; IEA electronic annotation

Catalysis of the reaction: ATP + riboflavin = ADP + FMN + 2 H+.

Genes annotated directly (1):
- rfk (riboflavin kinase): enables, IEA; IBA

Identifier: GO:0008531
Parent terms: is a kinase activity; is a phosphotransferase activity, alcohol group as acceptor
